Set: PHB2 human tf ARCHS4 coexpression
Species: Homo sapiens
Database: Enrichr library ARCHS4 TFs Coexp
Set type: genes whose expression correlates most with the named gene across public RNA-seq samples
Resource: http://amp.pharm.mssm.edu/archs4

Genes (299):
RPL7A, RRP1B, RPL3, NOP56, USP5, GTF3C1, PTBP1, NPM3, CCAR2, CCT3, TMEM250, MRPL12, RPL29, H4C1, UBTF, RPN1, CDK16, FEN1, RPS7, UBA1, RPS9, H2AC21, MLEC, HDAC1, PRKDC,
P4HB, RPS2P5, GAPDH, SF3B3, EIF4A1, TCF19, SPINDOC, FASTKD4, BOP1, RABL6, NCLN, HEATR1, CDCA5, DAZAP1, IFRD2, PGAM5, IPO5, UBE2S, PRCC, CCT7, MAZ, HASPIN, PRMT1, UPF1, CNOT1,
VARS1, TOMM40, GPS1, FARSA, MYBL2, TRAF7, ADRM1, URB2, NOP9, TFDP1, PSMD3, CDC25A, CHAF1A, DHX9, SLC25A10, ICMT, IPO4, PHB1, DDX54, U2AF2, GLRX5, TAF1D, CCT5, PSME3, XPO5,
SLC39A1, RPL8, RPS11, ATAD3A, SLC4A2, IRF2BP1, IRAK1, RCC1, NSUN2, POLD2, SPAG5, SNRPA, PA2G4, BLTP2, PPP5C, SMG5, KHSRP, SSRP1, PTPA, RAVER1, USP19, EMD, FBXL19, NOP14, TRIM28,
CCT4, ZMYND19, CCDC86, ILF3, CDC37, NUP205, XRCC6, SMARCB1, SND1, CHTF8, IMPDH2, KIFC1, SMARCD2, RPL23AP42, POLRMT, MTOR, SLC25A6, H2AX, MYBBP1A, HNRNPF, SIGMAR1, HNRNPUL1, RECQL4, TTLL12, NACC1,
HNRNPAB, DDX21, PRPF19, EIF3C, ANAPC1, NME2, H2BC17, INCENP, RPL12, STIP1, YARS1, PPP1R14B, MRPS34, SCRIB, REPIN1, RPL4, INTS1, SMPD4, SMARCD1, CDC20, RPLP0, MCM7, AK2, APH1A, H4C2,
PKN3, RPS17, RAC3, ZNF282, LRPPRC, KDM5C, LONP1, STUB1, NOC2L, MCM3, SLC1A5, GATAD2A, LMNB1, TKT, DHX37, RBM42, MTA2, SNRPB, H1-2, UBE3C, PFDN6, PDIA4, RANBP1, LMNB2, CARM1,
PYCR1, H3C1, KIF2C, EIF4G1, DHX38, SAE1, HSPA9, DDX39B, YBX1, C1QBP, RPS10, EIF4H, SRSF1, DDB1, MRPL37, EIF3B, GCN1, MRPL28, RCC2, FOXM1, HNRNPL, GEMIN4, RPL27, MTHFD1L, PPP4C,
MCM6, NCAPD2, HDGF, UBE2M, PABPC4, THOP1, CHTF18, PKM, CCNF, WDR5, TRAP1, LSM4, YKT6, AAMP, RRP9, NELFB, SLC25A3, CDT1, CLUH, EDC4, ETF1, PARP1, SERBP1, KPNB1, DUS1L,
EEF1D, PRMT5, EIF3D, ARHGDIA, TCF3, NONO, RPSA, RPS4X, RPL10A, ENTR1, MOGS, AHCY, ZNF768, PIP5K1A, RPS2, RNF40, PWP2, RPL18, DNAJC11, TEAD4, CAD, H2AC7, PRKCSH, RFWD3, ALYREF,
ZNF598, H2AC12, MRPS2, EIF3G, NUP188, CHD4, VCP, KDM1A, POLD1, WDR46, PKMYT1, PTGES2, CYC1, SRM, NOP2, PRPS1, SZRD1, PRELID1, DHX30, SRRT, ESPL1, FKBP4, MCM5, HIRA, PDCD11,
EEF1G, GRWD1, ATF4, MCM4, E2F1, CHERP, MCM2, PGAM1, SHMT2, DYNC2I2, ISOC2, ALDH18A1, PRPF8, UBA2, SENP3, PPM1G, BSG, GANAB, MRPL4, TCOF1, EEF2, PRRC2A, EIF5A, TUFM
